Organism: Homo sapiens
Source: ChEA3 tissue library, colon
Content: genes co-expressed with the factor in samples of this tissue

Co-expressed genes (300):
PACSIN2, PGAP6, MINK1, CLSTN1, WDR1, CTDSP2, CHMP4B, CORO1B, ERGIC1, ZDHHC7, TSPAN15, TPRG1L, SEPHS2, MGAT4B, GOLM1, DAB2IP, TNIP1, DCAF11, SLC9A1, CANT1, ST14, ZDHHC3, CNNM4, SLC22A23, SDF4,
GRAMD4, PFKL, NHSL3, ELF4, FAM171A1, NUDT16, CAPN5, SLC35B3, CFL1, WASHC2A, SEMA4G, TRAK1, ATF6B, TMEM50A, CGN, AKAP1, ADD1, SSBP3, GBA2, ADCY6, RALB, TGOLN2, DGCR2, CHMP3, WASHC2C,
SEPTIN8, SRC, NRARP, ILRUN, DNM2, RAB5B, GNA11, FOXO4, RAC1, NFE2L1, MMP15, CTSZ, ACVR1B, ATP2A3, HNRNPUL2, SEC24C, MCU, EFNB2, AP1B1, GALNT12, PPP1R13B, RAB5C, CKMT1A, RIPK1, GSTK1,
PRKCD, ANXA11, SACK1E, RXRA, STIM1, PLEKHA6, MBD6, BRPF3, ESRRA, GAK, AGPAT3, HK1, CEP170B, RETREG2, TOM1L2, MT-ND1, PSKH1, PLEKHB2, PIK3C2B, ZDHHC5, WWP2, CAPN1, DTX4, IHH, IQCE,
MYO1D, RAPGEFL1, RALA, TLE1, HADHA, FAM120A, NAXD, KIAA2013, ZER1, SNX33, CDC50B, MAPK13, MYO1C, RNF10, DOK4, JOSD1, B4GALNT3, ACVRL1, RPS6KA1, SLC44A2, EEIG1, VPS26B, PCDH1, RAB1A, IL13RA1,
MLXIP, MADD, MT-CYB, PITPNA, WASF2, SLC44A4, TOB2, RUSF1, KIF1C, GOLGA1, THRA, TSPAN3, MT-CO3, ABR, SMPD3, PADI2, TPCN1, NBL1, ERBB2, WNK4, MMUT, MGLL, UGP2, ITPK1, ZFAND3,
MYH14, ATP1A1, GTPBP6, TMEM94, VAV3, KRCC1, MT-CO1, LRP10, VIPR1, PAPSS2, KLF13, CDK11B, MXD4, DNAJC5, CDX1, CPNE2, ZFYVE27, MAPK3, DGKQ, SNAP23, ANO10, FLOT1, CLIP2, LRP5, ARHGAP17,
CAPN15, AHCYL2, AP3D1, CAMK2N1, FLII, FAM107B, APLP2, VPS37C, AKAP17A, CARD10, SYNPO, CDC42BPG, SUCLG2, LAPTM4A, RETSAT, SLC9A8, APOBR, SLC12A7, ENGASE, SLC25A23, VPS39, UBN1, ZNF768, C2CD5, APH1A,
ARHGEF16, RXRB, REPIN1, TMEM248, GHITM, ADAP1, TBC1D9B, LAMP1, BCAR1, PITPNM3, AOC1, PHETA1, PPP1R1B, F11R, ARHGEF10L, DNASE1L1, MAP2K2, TOX3, AXIN1, HNF4A, ECE1, BCL2L2, PTPN18, MT-ND4, STK24,
RMDN3, RAP1GAP, PRKCZ, SLC38A10, PDCD4, MTMR11, SNX1, RALY, MTCH1, TP53I3, PSEN1, DYNC1I2, GUSB, CLINT1, CNOT12, ADRA2A, CPT1A, MISP, CCDC88C, STARD10, GALNT7, TRPM4, MAP3K11, NEO1, DDR1,
HADH, TSC2, UQCRC2, BECN1, ABHD12, GIPC1, C1orf115, PREP, TJP3, LLGL2, UBE3B, DAGLA, VMA22, ABO, USH1C, GDE1, ARHGAP44, SPINT1, UPF1, SREBF2, ZNF219, PTPRF, BTBD2, MKNK2, OSBP,
ARFGAP2, CAMSAP3, HNRNPUL2-BSCL2, GPR107, HSD11B2, MAST2, CD9, MTATP6P1, GPBP1L1, C2orf72, CAT, EIF4EBP2, PLXNB2, PLCD3, RFLNA, PNKD, METRNL, CDS1, MIGA2, AGFG2, MT-ATP6, SERPINB6, EPHB2, PRKAA1, RGP1

Transcription factor: GLYR1 (glyoxylate reductase 1 homolog)
